Organism: Macaca mulatta
Source: Gene Ontology annotations
Aspect: cellular component
Evidence codes: IEA electronic annotation

Genes annotated directly: located in, IEA (4):
ANLN, PANX1, PTPRC, ROCK1

GO term: bleb
A cell extension caused by localized decoupling of the cytoskeleton from the plasma membrane and characterized by rapid formation, rounded shape, and scarcity of organelles within the protrusion. Blebs are formed during apoptosis and other cellular processes, including cell locomotion, cell division, and as a result of physical or chemical stresses.
Identifier: GO:0032059
Synonyms: plasma membrane bleb
Parent terms: is a plasma membrane bounded cell projection
